# Clinodactyly of the 5th toe

Organism: Homo sapiens
Source: Human Phenotype Ontology gene annotations

Bending or curvature of a fifth toe in the tibial direction (i.e., towards the big toe).

Genes with this phenotype in their diseases (17):
- ALG3 (ALG3 alpha-1,3- mannosyltransferase): ALG3-congenital disorder of glycosylation (OMIM:601110)
- CKAP2L (cytoskeleton associated protein 2L): Filippi syndrome (ORPHA:3255, frequent)
- DLEC1 (DLEC1 cilia and flagella associated protein): Squamous cell carcinoma of the esophagus (ORPHA:99977, very frequent)
- ERBB2 (erb-b2 receptor tyrosine kinase 2): Adenocarcinoma of the oesophagus and oesophagogastric junction (ORPHA:99976, very frequent)
- FAAP100 (FA core complex associated protein 100): Fanconi anemia complementation group X (OMIM:621258, 1/3)
- FAM177A1 (family with sequence similarity 177 member A1): neurodevelopmental disorder with white matter abnormalities and gait disturbance (OMIM:621152, 2/5)
- FRA10AC1 (FRA10A associated CGG repeat 1): neurodevelopmental disorder with growth retardation, dysmorphic facies, and corpus callosum abnormalities (OMIM:620113, 3/5)
- HEPHL1 (hephaestin like 1): pili torti-developmental delay-neurological abnormalities syndrome (OMIM:261990, 1/1)
- KCNJ2 (potassium inwardly rectifying channel subfamily J member 2): Andersen-Tawil syndrome (OMIM:170390); Andersen-Tawil syndrome (ORPHA:37553, occasional)
- KCNJ5 (potassium inwardly rectifying channel subfamily J member 5): Andersen-Tawil syndrome (ORPHA:37553, occasional)
- PIGH (phosphatidylinositol glycan anchor biosynthesis class H): glycosylphosphatidylinositol biosynthesis defect 17 (OMIM:618010, 1/2)
- RAB3GAP2 (RAB3 GTPase activating non-catalytic protein subunit 2): Warburg micro syndrome 2 (OMIM:614225, 1/1)
- RNF6 (ring finger protein 6): Squamous cell carcinoma of the esophagus (ORPHA:99977, very frequent)
- RPL17 (ribosomal protein L17): Diamond-Blackfan anemia 22 (OMIM:621262, 1/1)
- SALL1 (spalt like transcription factor 1): Townes-Brocks syndrome 1 (OMIM:107480)
- TGFBR2 (transforming growth factor beta receptor 2): Squamous cell carcinoma of the esophagus (ORPHA:99977, very frequent)
- WWOX (WW domain containing oxidoreductase): Squamous cell carcinoma of the esophagus (ORPHA:99977, very frequent)

Identifier: HP:0001864
Parent terms: is a Toe clinodactyly; is a Deviation of the 5th toe
